Organism: Gallus gallus
Source: Gene Ontology annotations
Aspect: biological process
Evidence codes: IEA electronic annotation

Genes annotated directly (1):
- TSPAN15 (tetraspanin 15): involved in, IEA

Further genes annotated to more specific terms (12):
ADAM8, ADRA2A, IL10, INFG, NRDC, PACSIN3, PTPN3, SNX33, TIMP2, TIMP3, TIMP4, TNFRSF1B

GO term: regulation of membrane protein ectodomain proteolysis
Any process that modulates the frequency, rate or extent of the proteolytic cleavage of transmembrane proteins and release of their ectodomain (extracellular domain).
Identifier: GO:0051043
Parent terms: is a regulation of proteolysis; is a regulation of protein catabolic process
Regulates: regulates membrane protein ectodomain proteolysis
Child terms with annotated genes: positive regulation of membrane protein ectodomain proteolysis (7); negative regulation of membrane protein ectodomain proteolysis (5)
